Set: sensory neuron axon guidance (GO:0097374)
Species: Drosophila melanogaster
Database: FlyEnrichr library GO Biological Process GeneRIF Predicted zscore
Set type: genes predicted for the term from their co-expression with genes already linked to it

Genes (73):
- 18w (18 wheeler)
- Ada2a (transcriptional Adaptor 2a)
- AGO1 (Argonaute-1)
- alpha-Spec (alpha Spectrin)
- aPKC (atypical protein kinase C)
- bchs (blue cheese)
- beta-Spec (beta Spectrin)
- bun (bunched)
- CadN (Cadherin-N)
- Cap-H2 (Chromosome associated protein H2)
- chn (charlatan)
- Cip4 (Cdc42-interacting protein 4)
- Cirl (Calcium-independent receptor for alpha-latrotoxin)
- ct (cut)
- dally (division abnormally delayed)
- DIP2 (DISCO Interacting Protein 2)
- dlg1 (discs large 1)
- drl (derailed)
- Dscam1 (Down syndrome cell adhesion molecule 1)
- EcR (Ecdysone receptor)
- Eip75B (Ecdysone-induced protein 75B)
- elav (embryonic lethal abnormal vision)
- emc (extra macrochaetae)
- Eph (Eph receptor tyrosine kinase)
- Ephrin (ephrin)
- ewg (erect wing)
- Fak (Focal adhesion kinase)
- fra (frazzled)
- fz2 (frizzled 2)
- gogo (golden goal)
- hbs (hibris)
- jing (jing)
- kug (kugelei)
- Lar (Leukocyte-antigen-related-like)
- Lrrk (Leucine-rich repeat kinase)
- mle (maleless)
- Nf1 (Neurofibromin 1)
- Nrg (Neuroglian)
- Nrx-IV (Neurexin IV)
- pan (pangolin)
- Pcf11 (Pcf11 cleavage and polyadenylation factor subunit)
- PlexA (Plexin A)
- PlexB (Plexin B)
- pod1 (pod1 coronin)
- Psi (P-element somatic inhibitor)
- pum (pumilio)
- Pvf3 (PDGF- and VEGF-related factor 3)
- Rbfox1 (RNA-binding Fox protein 1)
- robo1 (roundabout 1)
- S6kII (Ribosomal protein S6 kinase II)
- sd (scalloped)
- Sema1a (Semaphorin 1a)
- Sema2b (Semaphorin 2b)
- sick (sickie)
- sns (sticks and stones)
- spen (split ends)
- Src42A (Src oncogene at 42A)
- stan (starry night)
- Sxl (Sex lethal)
- tara (taranis)
- TBPH (TAR DNA-binding protein-43 homolog)
- Ten-a (Tenascin accessory)
- ths (thisbe)
- Toll-6 (Toll-6)
- Toll-7 (Toll-7)
- Tollo (tollo)
- unc-13 (unc-13)
- unc-5 (unc-5)
- vn (vein)
- wnd (wallenda)
- Wnt5 (Wnt oncogene analog 5)
- zfh2 (Zn finger homeodomain 2)
- Zyx (Zyxin)
